TAF10 (TATA-box binding protein associated factor 10)
Homo sapiens, RegNetwork

Targets (20):
ATXN7, TAF12, TAF9, TBP, TAF6, TAF13, TAF7, FTL, TAF2, TAF5, TAF3, TAF1, POLR2A, TAF10, PSMC5, ESR1, SETD7, TAF8, TAF11, TAF4
